Organism: Homo sapiens
Source: Harmonizome
Sets of proteins targeted by drugs by data aggregation

ACAT2, ACAT1, CES1 (K-604)
CRYGD, AR (HE3235)
BIRC6, NAIP, BIRC2, BIRC3, XIAP, PTEN (BIRINAPANT)
ATAD2B, ATAD2 (GSK8814)
CHRM3, ADRB2 (LAS190792)
PDE3B, PDE3A, HSD17B10, CYP3A4 (CILOSTAMIDE)
DOT1L (EPZ004777)
ADORA3, ADORA2A (MRS1093)
ADRB2 (TERBUTALINE SULFATE)
AR (MIRISTALKONIUM CHLORIDE)
AR (FENOVERINE)
AR (BROMOCRESOL GREEN)
ADRB3 (L-748337)
SRC, ABL1 (AZM-475271)
ADORA2A (KF 17837S)
AGTR1 (AZILSARTAN KAMEDOXOMIL)
APLNR, CXCR4 (ALX40-4C)
TYRO3, AXL (PROTEIN S)
ASIC3, RAD52, FEN1, SMAD3 (GMQ)
SMAD3, ATXN2, IDH1, NFE2L2 (TUBERCIDIN)
ADRB2 (GSK159802)
ADRA2B, ADRA1B, ADRA1D, ADRA2A, ADRA2C, ADRA1A (MEDETOMIDINE)
ABCB1 (VOACAMINE; A citraconoyl group that has formula C43H52N4O5. (Chemical Entities of Biological Interest Ontology, CHEBI_10014))
ADRA2A, ADRA2C, ADRA1A, DRD2, CYP2D6 (NAPHAZOLINE)
SLC12A1, ALDH5A1 (CHLORMERODRIN; Urea in which one of the hydrogens is substituted by a 3-chloromercury-2-methoxyprop-1-yl group. It was formerly used as a diuretic, but more potent and less toxic drugs are now available. Its radiolabelled ((197)Hg, (203)Hg) forms were used in diagnostic aids in renal imaging and brain scans. (Chemical Entities of Biological Interest Ontology, CHEBI_59445))
PTPN7, TDP1, POLB, BAZ2B, EHMT2 (CEPHALOTHIN SODIUM)
ABCB1 (ZOSUQUIDAR)
MERTK, TYRO3, AXL (SLC-391)
NR0B1, GFER, ATAD5 (HISPIDULIN; A monomethoxyflavone that is scutellarein methylated at position 6. (Chemical Entities of Biological Interest Ontology, CHEBI_75902))
AR (TROPOLONE; A cyclic ketone that has formula C7H6O2. (Chemical Entities of Biological Interest Ontology, CHEBI_79966))

Collection: DGIdb Drug Targets 2026
